thrombocytopenia
Homo sapiens, Harmonizome dataset HPO Gene-Disease Associations

A blood platelet disease characterized by low a platelet count in the blood. (Human Disease Ontology, DOID_1588)

Link: http://compbio.charite.de/hpoweb/showterm?id=HP:0001873
Set type: phenotype
Association: gene-phenotype associations by mapping disease genes to disease phenotypes
Measurement: association by data aggregation

Genes (163):
SMARCAL1, MMACHC, FANCD2, MVK, OCLN, RBM8A, ITGA2, RUNX1, BRIP1, NOP10, PALB2, TNFRSF13C, ITGB3, GBA1, ARVCF, ACTN1, FANCM, MMAB, MS4A1, HLA-B, HLCS, SLC19A2, ACAD9, BRCA2, TERT,
EOGT, FANCE, ERCC6L2, FAS, GATA2, SLC7A7, MPL, PRF1, NBEAL2, HPS5, ESCO2, IVD, COL4A5, MMAA, SARS2, WRAP53, SLC46A1, RTEL1, PNP, PDGFB, SLC35A1, TMEM165, RPS19, LIG4, ADA,
FANCG, UFD1, LBR, SC5D, LYST, DHFR, STIM1, TINF2, SCARB2, PRKCD, PCCB, FANCL, DKC1, NBN, LRBA, FANCA, PTPN11, WFS1, KMT2D, VWF, SNX10, CR2, ADAMTS13, CD81, GP9,
STT3B, BTK, MYH9, GP1BB, PEPD, CD40LG, ANKRD11, OCRL, DGKE, CASP10, NHP2, HOXA11, TNFRSF13B, FANCC, TCN2, WIPF1, AGK, NFKB2, TNFSF12, PCCA, SLX4, AP3B1, TBXAS1, SLC20A2, CTC1,
IFIH1, ANKRD26, WAS, LMBRD1, ABCD4, ACP5, RNASEH2A, ERCC4, APOE, FASLG, SBDS, RAG1, GP1BA, DCLRE1C, TBX1, PSAP, RAG2, ELANE, RAD51C, PDGFRB, NSUN2, STX11, HIRA, CD19, TERC,
ITK, USB1, FARS2, FANCB, GFI1B, RBPJ, FANCI, ATRX, JAK2, DOCK6, GALC, RNASEH2C, PLAU, SALL4, FANCF, COMT, DGUOK, MASTL, GATA1, CYCS, FLNA, TREX1, NIPBL, TNFSF11, PHGDH,
NHEJ1, VPS45, NOTCH1, CD36, FCGR2C, FOXP3, ICOS, MMUT, SH2D1A, G6PC3, CA2, UROS, ARHGAP31
